Organism: Mus musculus
Source: MSigDB 2026.2.Mm, Mammalian Phenotype Ontology

Members (15):
Bmi1, Nr2f2, Rora, Tac2, Ghr, Nsmf, Cbs, Csf2, Grem2, Lepr, Hoxa5, Il2rg, Gnrh1, Gnrhr, Six6

Set: MP_ABNORMAL_METESTRUS
any anomaly or aberrant timing of the phase of the estrous cycle which follows estrus when mature eggs move through the oviducts and into the uterus; the vulva is no longer bloated, and the vagina is now closed
Exact source: MP:0009019
